FOXI3 (forkhead box I3)
Homo sapiens, ChEA3 tissue library, all tissues

Content: genes co-expressed with the factor in samples of this tissue

Co-expressed genes (300):
KHDC1L DPRX HDGFL1 FOXR1 ARGFX CH507-9B2.2 FAM151A TRIM61 NLRP2 RP11-88I21.1 KLRG2 ALPG GIP RP11-265D19.6 ZFP42 TRIM60 PRAMEF20 PRAMEF18 PDCL3 CCNE1 ZNF280A MRGPRX1 PRDM14 ZNF534 DUXA
DNMT3L SOX15 BIK FRAT2 TCF23 FGF4 FOXH1 PRAMEF19 POU5F1 AC008810.1 AL135745.1 NANOG TRIML2 TAS1R1 OVOL1 DNAJC15 TYRO3 DLX3 POLR1G RP11-495P10.9 FAM162B FXYD4 PLPP2 HCAR1 SLC25A16
MTND4P30 NLRP7 SEMA6A ZNF793 AC004813.1 GINS3 TMC7 LARGE2 GLB1L3 NCMAP MTA3 MFAP1P1 ELOBP2 TINCR GEMIN6 USHBP1 AL354828.2 NANOGNB LIN28A FAM221A BRDT RBPMS2 CA5A ZNF99 ZNF713
PLAAT5 RP11-807H22.5 PSORS1C2 RPSAP26 TENT5B AF111168.1 ZNF675 ZNF843 ZBTB8B AP006285.1 AP006285.2 GFY AC026248.1 AC016712.1 AC009022.1 HERC2P5 TRIM71 ARHGAP8 HUNK AC073333.1 ZNF726 RP11-390M11.1 CELF4 ERVFRD-1 CYP2S1
F2RL3 AURKC FBXO48 PDE6A MTFMT HERC2P8 AC012454.4 ZNF788P PHAX CLDN6 ACBD7 POLR3K RP11-680E19.1 AC009060.1 PKD1L2 FRMPD1 CTD-2521M24.4 IZUMO2 SFXN2 IFT22 EFCAB11 C12orf60 CCNB3P1 PIF1 C1orf167
AC010886.2 PFDN1 RP5-1000K24.2 KCNG4 RP11-2I17.1 BATF3 TRIM75 RP11-307A17.2 ZNF486 CTSV CMC2 STRC ZNF8 ARID3B GINS4 ZNF716 RP11-153I24.5 CENPK ZBTB8A DPPA2 MYBL2 KHDC1P1 ZNF729 TRIM73 AL136097.1
NOL9 TAFA3 ZKSCAN3 RTBDN EGFL8 HIC2 SLC36A2 ZNF674 MRPS17P1 RP11-544M22.13 ZNF576 RP11-10G12.2 VRTN NANOGP1 DEFB122 HSPD1P6 ZNF665 SLC22A11 KB-1980E6.2 ZSCAN10 TATDN1 METTL21A HES2 OPRD1 TMEM92
ZNF723 CFAP97D1 RP11-169L17.3 YWHAQP5 CCKBR SPPL3 AC009967.3 NAALADL2 ZNF626 NODAL ASRGL1 NPFFR1 MANSC4 TSLIG3C MPV17L BCAS4 ZFR2 CCDC27 MGAT4C AC019109.1 TSSC2 GVQW1 MCF2L2 ZNHIT3 RP11-111M22.2
ABHD12B IHO1 PDE4C CATSPERB KNOP1 AC156455.2 PGF TEAD4 CMB9-22P13.1 TIMM8A AUNIP RP11-382D8.5 TMEM266 VENTX PSTK POLN FBXO27 CEP76 ADRA1A DDX25 SLC25A33 SNU13 XKR4 ABCA17P PCDHB13
MRPS17 TMEM213 IDO2 ZBTB25 TMPRSS11BNL C12orf43 UTF1 AC005176.2 PMM2 RP11-345J4.5 CYP3A43 COX7A2 ZNF738 ZNF90 CRPPA ZNF273 HAVCR1 DHODH POLR2F C6orf132 MORN3 SOX4 C13orf42 CEACAM22P NOP10
RP11-209M4.1 B3GNT4 PIWIL2 CDKL5 ANAPC15 ZNF462 C9orf85 LINC03042 FAM221B RP11-1348G14.1 KHDC3L HINFP RP11-208P4.1 SPC25 GLDC DMRT1 SLC35E3 RPSAP36 PPP5D1P DOCK8-AS1 APOC1P1 SLC9A4 RSPH10B A4GALT ERVV-1
RP11-586D19.1 AP4S1 DZANK1 ZNF320 SLC51A ZNF93 OLA1P2 ZNF676 RP1-34L19.1 SUN3 MPLKIP SEC14L6 PCDHB1 CNBD2 CHAF1B RP11-570L14.1 ZIM3 DPPA3 XPNPEP3 ADGRD2 SLC7A3 C11orf58 ZNF382 EFCAB5 FAAP24
